Organism: Sus scrofa
Source: Gene Ontology annotations
Aspect: molecular function
Evidence codes: IBA biological aspect of ancestor; IDA direct assay; IEA electronic annotation; ISS sequence or structural similarity

Genes annotated directly (3):
- ACE2 (angiotensin converting enzyme 2): enables, IEA
- ACE (angiotensin I converting enzyme): enables, IDA (has input bradykinin; part of bradykinin catabolic process) PMID:4962200; IEA; ISS; IBA
- LOC100515049: enables, IEA; IBA

GO term: peptidyl-dipeptidase activity
Catalysis of the release of C-terminal dipeptides from a polypeptide chain.
Identifier: GO:0008241
Parent terms: is a exopeptidase activity
